GO term: cytoplasmic side of plasma membrane
Species: Aspergillus nidulans FGSC A4
Database: Gene Ontology annotations
Description: The leaflet of the plasma membrane that faces the cytoplasm, including any protein embedded in, attached to, or peripherally associated with it.
Identifier: GO:0009898
Synonyms: internal leaflet of plasma membrane; internal side of plasma membrane
Parent terms: is a cytoplasmic side of membrane; part of plasma membrane
Child terms with annotated genes: extrinsic component of cytoplasmic side of plasma membrane (5)
Aspect: cellular component
Evidence codes: IBA biological aspect of ancestor; IDA direct assay; IEA electronic annotation; ISS sequence or structural similarity

Genes annotated directly (3):
- rhoA: located in, ISS
- ANIA_05217 (lipid-binding protein pilA): located in, IDA PMID:20693301
- ANIA_05192 (long-chain fatty acid transporter fatA): is active in, IBA | located in, IEA

Genes annotated directly: is active in, IBA (6):
flbA, ANIA_07310, ANIA_06649, rgsA, ANIA_05877, snf7

Further genes annotated to more specific terms (5):
sfaD, gpgA, ganB, fadA, ANIA_03090
